Organism: Homo sapiens
Source: Harmonizome dataset Pathway Commons Protein-Protein Interactions
Set type: interacting protein
Association: protein-protein associations from low-throughput or high-throughput protein-protein interaction data
Measurement: association by data aggregation

Genes (778):
AARS1, ABAT, ABCF1, ABT1, ACAA1, ACAD9, ACLY, ACO2, ACOT9, ACTB, ACTC1, ACTG1, ACTN1, ACTN4, AHNAK, AIMP1, AIMP2, AKAP8, ALDOA, ALDOC, ALYREF, ANP32A, ANP32B, ANP32CP, ANXA1,
ANXA11, ANXA2, AP2A1, AP2B1, AP3D1, AP3S1, API5, APP, ARF1, ARF6, ARHGAP1, ARHGDIB, ARID1A, ARID2, ARIH2, ARL2, ARNT, ARPC4, ARRB1, ASCL2, ASF1A, ASNS, ASPH, ATIC, ATP2A2,
ATP5F1B, ATP6V1A, ATP6V1B2, ATP6V1C1, ATP6V1E1, AXIN1, BRCA1, BRD7, BTAF1, BYSL, BZW1, C11ORF48, CABIN1, CAD, CAND1, CAPNS1, CAPRIN1, CAPZA1, CAPZA2, CASP10, CCAR1, CCDC124, CCNA1, CCT2, CCT3,
CCT4, CCT5, CCT6A, CCT7, CD46, CD9, CDC5L, CDC73, CDK2, CDK5, CFL1, CHCHD1, CHMP2A, CHRAC1, CIRBP, CKAP5, CLIC1, CLOCK, CLPB, CLTC, CLTCL1, CNDP2, CNP, COMMD5, COPA,
COPB1, COPG1, COPZ1, CPSF1, CPSF2, CPSF6, CPSF7, CS, CSDE1, CSE1L, CSK, CSNK2A1, CSNK2B, CTBP1, CTCF, CTSD, CTTN, CUL3, CWC27, CWF19L1, CYFIP1, DAGLB, DARS1, DAZAP1, DBR1,
DCPH1, DCTN1, DDX1, DDX17, DDX18, DDX21, DDX39B, DDX3X, DDX46, DDX47, DDX5, DDX54, DDX55, DDX6, DHRS2, DHX15, DHX16, DHX29, DHX38, DHX9, DKC1, DNAJC8, DNAJC9, DNM1L, DNM2,
DNTTIP1, DPY30, DRG1, DSP, DTD1, DUS3L, DYNC1H1, ECPAS, EEF1A1, EEF1A2, EEF1G, EEF2, EFTUD2, EHD1, EHD4, EHHADH, EHMT1, EHMT2, EIF1B, EIF2S1, EIF2S2, EIF2S3, EIF3A, EIF3C, EIF3D,
EIF3F, EIF3L, EIF4A1, EIF4B, EIF4E, EIF4G1, EIF4G3, EIF4H, EIF5B, EIF6, ELAVL1, ELOC, EMG1, EML4, ENO1, EP300, EPAS1, EPB41L2, EPRS1, ESF1, ESRRA, ESYT1, ETFA, EWSR1, EXOSC4,
EZR, FARP1, FASN, FASTKD2, FBL, FCSK, FEN1, FERMT2, FIS1, FKBP1A, FLNA, FLNB, FLNC, FN1, FNTA, FUBP1, FUS, FXR1, G3BP1, G3BP2, G6PD, GANAB, GAPDH, GARS1, GEMIN5,
GOT1, GPA33, GPI, GPKOW, GSK3B, GSN, GTF2F2, GTF2I, GTF3C4, GTPBP1, GTPBP10, GUF1, GZMA, GZMK, H1-2, H3-3A, H4C6, HADHA, HADHB, HDAC1, HDAC2, HDHD5, HDLBP, HEBP2, HEXIM1,
HEXIM2, HIF1A, HKDC1, HLA-B, HMGA1, HMGA2, HMGB1, HMGB2, HMGB3, HNF4A, HNRNPA0, HNRNPA1, HNRNPA2B1, HNRNPA3, HNRNPAB, HNRNPD, HNRNPDL, HNRNPH1, HNRNPK, HNRNPL, HNRNPLL, HNRNPM, HNRNPR, HNRNPU, HNRNPUL1,
HOXC13, HPF1, HS2ST1, HSDL2, HSP90AA1, HSP90AB1, HSP90B1, HSPA1B, HSPA5, HSPA8, HSPA9, HSPB1, HSPD1, HSPE1, HSPH1, HUWE1, HYOU1, IARS1, IDH1, IDH2, IFRD1, IGF2BP1, IGF2BP2, IGF2BP3, IK,
ILF2, ILF3, IMP3, IMPDH2, INO80E, INPP4B, IPO5, IPO7, IQGAP1, IQGAP2, JUP, KARS1, KHDRBS1, KHSRP, KIF5B, KLC1, KPNB1, KRT10, KRT18, KRT19, KRT77, KRT8, KYNU, LARP1, LASP1,
LDHA, LDHB, LGALS1, LGALS4, LIG1, LRPPRC, LRRC47, LRRC59, LSM14A, LUC7L, LUC7L2, LUC7L3, MAP4, MAPK1, MAPK3, MARCKS, MARK2, MARS1, MBD2, MCC, MCM2, MCM3, MCM4, MCM5, MCM6,
MCM7, MDC1, MDH2, MDM2, ME2, MED14, METAP2, MICU1, MIDEAS, MOGS, MORF4L1, MORF4L2, MPHOSPH10, MRE11, MRPS12, MSN, MTA3, MTCL3, MTHFD1, MTREX, MUTYH, MX1, MYBBP1A, MYH10, MYH14,
MYH9, MYL6, MYL6B, NACA, NAE1, NARS1, NAV3, NCAPG, NELFA, NELFB, NELFCD, NFATC2, NFIA, NFIC, NGEF, NHERF1, NIF3L1, NME1, NME2, NMT1, NOC4L, NOLC1, NONO, NOP9, NPEPPS,
NPM1, NR2F1, NR2F2, NR2F6, NSDHL, NSUN2, NUCLEOLIN, NUDT21, NUDT3, NUMA1, NXF2B, OLA1, OPA1, ORC2, OTUB1, OXSR1, P4HB, PA2G4, PABPC1, PABPN1, PAK2, PAPSS2, PARP2, PCBP1, PCK2,
PCNA, PDCD10, PDIA3, PDIA4, PECR, PEG10, PEG3, PFKL, PFKP, PFN1, PGD, PGK1, PGM2, PHGDH, PIP4K2A, PKLR, PKM, PKNOX1, PLAA, PLCB3, PLEC, PLK1, PLOD1, POLB, POLD1,
POLD2, POLD3, POLD4, POLE2, POLR1C, POLR2B, POLR2C, POLR2E, POLR3A, POLR3C, POLR3D, POLRMT, POP1, POP5, PPL, PPP1CA, PPP1R10, PPP1R8, PPP2R1A, PPP2R2A, PPP2R2D, PPP5C, PPP6R3, PRDM16, PRDX1,
PRDX2, PRDX3, PRDX6, PRKAR2A, PRKDC, PRMT1, PRP4K, PRPF19, PRPF6, PRPF8, PRXL2A, PSIP1, PSMA5, PSMA7, PSMB2, PSMC1, PSMC6, PSMD2, PSMD6, PSMG1, PSPC1, PTBP1, PUS1, PUS7, PYGB,
QARS, RAB10, RAB11A, RAB15, RAB1A, RAB5B, RAB5C, RAB7A, RAC1, RAC2, RACK1, RAD50, RAN, RAP2C, RARS1, RBM10, RBM14, RBM3, RBM39, RBM42, RBMX, RCC1, RCC2, RDX, RIC8A,
RIGI, RNF4, RNMT, RPA1, RPA2, RPA3, RPL17, RPL18, RPL22, RPL23, RPL23A, RPL24, RPL26, RPL27A, RPL3, RPL31, RPL35, RPL38, RPL5, RPL8, RPLP0, RPN1, RPP30, RPS10, RPS11,
RPS12, RPS13, RPS14, RPS15A, RPS16, RPS17, RPS18, RPS19, RPS2, RPS23, RPS24, RPS25, RPS26, RPS28, RPS29, RPS3, RPS3A, RPS4X, RPS4Y1, RPS6, RPS7, RPS8, RPS9, RPSA, RRP12,
RSL1D1, RTCB, RTRAF, RUVBL1, RUVBL2, S100A8, SAP130, SARS1, SART1, SART3, SCAF4, SEC22B, SEC23A, SEC31A, SELENBP1, SEPTIN2, SEPTIN7, SEPTIN9, SERBP1, SET, SETD3, SF3A1, SF3A3, SF3B1, SF3B2,
SF3B3, SF3B5, SFPQ, SGPL1, SH3GL2, SHMT2, SIN3A, SIN3B, SIRT1, SLC3A2, SLIRP, SMARCB1, SMARCC1, SMARCC2, SMARCE1, SMU1, SND1, SNRNP200, SNRNP70, SNRPA, SNRPB2, SNRPC, SNRPD1, SNRPD2, SNRPD3,
SNRPE, SNX1, SNX2, SP1, SP3, SPATS2L, SPTAN1, SPTBN1, SRP14, SRP68, SRP72, SRP9, SRPK1, SRPK2, SRPRA, SRSF1, SRSF2, SRSF3, SRSF4, SRSF5, SRSF6, SRSF7, SRSF9, SSB, SSBP1,
STAT3, STIP1, STRAP, STX3, SUB1, SUMO1, SUMO2, SUPV3L1, SYNCRIP, SYNE1, TAF15, TAGLN2, TARDBP, TCF21, TCP1, TDG, TERF1, TERF2, TERF2IP, TFAM, TFAP4, TFB2M, TFCP2, TFCP2L1, TFPI,
TFRC, THYN1, TIMM44, TJP1, TJP2, TKFC, TKT, TLN1, TMED10, TMEM214, TMX1, TNPO1, TNPO2, TOP1, TOPBP1, TOX4, TP53, TPI1, TPM1, TPM3, TRAF2, TRAF6, TRAP1, TRIM25, TRIM28,
TRMT112, TRMT2A, TRMT6, TRMT61A, TSLIG3A, TSLIG3B, TSN, TSR1, TTF2, TTK, TUBA1A, TUBA1B, TUBA1C, TUBA3C, TUBB, TUBB1, TUBB2A, TUBB3, TUBB4B, TWF2, TXN, TXNRD1, U2AF1, U2AF2, U2SURP,
UBAP2L, UBC, UBE2I, UBE2L3, UBE2O, UBP1, UBQLN1, UBQLN2, UBXN1, UGDH, UHRF2, USF2, USO1, USP10, USP39, USP7, VARS2, VCL, VCP, VPS45, VRK1, VSNL1, WDR1, WDR77, WIZ,
WNK1, XPO1, XPO4, XPO5, XPO7, XPOT, XRCC1, XRCC5, XRCC6, XRN2, YBX1, YBX3, YEATS2, YWHAB, YWHAE, YWHAZ, ZBTB7A, ZBTB7B, ZC3H15, ZC3H4, ZC3HAV1, ZHX3, ZNF335, ZNF462, ZNF787,
ZNFX1, ZWILCH, ZZZ3

Gene set: APEX1
APEX nuclease (multifunctional DNA repair enzyme) 1. Apurinic/apyrimidinic (AP) sites occur frequently in DNA molecules by spontaneous hydrolysis, by DNA damaging agents or by DNA glycosylases that remove specific abnormal bases. AP sites are pre-mutagenic lesions that can prevent normal DNA replication so the cell contains systems to identify and repair such sites. Class II AP endonucleases cleave the phosphodiester backbone 5' to the AP site. This gene encodes the major AP endonuclease in human cells. Splice variants have been found for this gene; all encode the same protein. [provided by RefSeq, Jul 2008] (NCBI Entrez Gene Database, 328)
Link: http://www.ncbi.nlm.nih.gov/gene/328
